# ACRYLAMIDE

Organism: Homo sapiens
Source: Probes & Drugs

Targets (6):
- LEF: biochemical pActivity 5.6
- ALDH1A1 (aldehyde dehydrogenase 1 family member A1): biochemical pActivity 4.4
- TSHR (thyroid stimulating hormone receptor): biochemical pActivity 4.4
- AMIE: inhibitor; covalent
- BCL2A1 (BCL2 related protein A1): inhibitor; covalent
- FGFR4 (fibroblast growth factor receptor 4): biochemical pActivity 6.03
